L-valine transmembrane transporter activity
Mus musculus, Gene Ontology annotations

Enables the transfer of L-valine from one side of a membrane to the other. L-valine is 2-amino-3-methylbutanoic acid.

Identifier: GO:0005304
Parent terms: is a neutral L-amino acid transmembrane transporter activity; is a L-amino acid transmembrane transporter activity; is a branched-chain amino acid transmembrane transporter activity
Aspect: molecular function
Evidence codes: IDA direct assay; IEA electronic annotation; ISO sequence orthology

Genes annotated directly (1):
- Slc43a1 (solute carrier family 43, member 1): enables, IDA PMID:17322374; IEA; ISO
